# SIMA

Organism: Homo sapiens
Source: Harmonizome dataset GDSC Cell Line Gene Expression Profiles
Set type: cell line
Association: gene-cell line associations by differential expression of gene across cell lines
Measurement: gene expression by microarray

High expression (454):
RALGAPB, MRFAP1L1, FAM32A, EIF2B1, PEX12, PUS3, CDKL3, HYPK, ELAC1, RPP14, SNRNP200, E2F6, ATP6V1G2, NSUN6, EIF2B2, SYT11, RIC3, SUPT4H1, ZRSR2P1, WDR73, DNAJB5, ZFP37, ZNF112, RRP15, RNF185,
RNF25, MAML3, APC, TRMT13, NEFL, PPM1E, PCDHA2, ENTPD4, RSAD1, ZSCAN9, GABPB1-IT1, SYNJ2BP, NCBP2, CLASP2, PGRMC2, KLHL28, ODC1, SMC6, SCG3, PIGH, SUPT20H, ZNF510, ZSCAN12, CASD1, DIS3,
VN1R1, NEFM, PCDHA3, ZBTB6, MAP9, ERCC3, ZKSCAN7, STMN4, MAGEF1, IMP3, ELAVL2, ARFRP1, QTMAN, ZKSCAN8, ZNF629, GPR27, ZNF711, HARS1, PARP6, PTRH2, RRP12, MYNN, GABRB3, DCAF13, DYNC1LI1,
GSTCD, RAB9BP1, FBXW11, MGC12488, LIPT1, ELP1, DENND4A, LRRTM2, RNF20, ORC3, FTSJ3, AGGF1, GABARAPL2, ZNF227, ZNF195, GDAP1, LTN1, ZNF235, ZNF268, GFRA3, ST8SIA3, RBBP9, FEM1B, TAF7, ZNF586,
NKIRAS2, ANK2, PRR3, AQR, RIC8B, PRPSAP1, BAALC, POLR3D, MAGEA8, ADGRB3, ZNF222, NECAP1, CHGA, ZNF532, MRPL58, PSMC5, TAS2R10, SULT4A1, KIAA0408, MYCT1, AKAP11, SLC4A8, MTMR9, RRN3, GALNT10,
PPP1R10, ISG20L2, SPATA2, RANBP6, TSSC4, CNGA3, MAK16, CCDC47, ABCB1, GPS1, FAF2, SNRK, SCAF8, MRPS7, RANBP17, MBD1, GOLGA8B, ZNHIT2, USPL1, ALOX15, TUG1, NOP10, BCS1L, PPP4R3B, NAT9,
GUCA2B, ZNF263, TBCB, SYT5, SART3, FEV, TSPYL4, R3HCC1, PJA1, ZNF223, TERF2IP, CERK, GNA13, JADE1, ZNF24, NGRN, CTR9, CNTF, SLC35A5, MPP3, METTL16, ACRV1, ERBB4, DDX18, UTP3,
SST, FBXW2, LIG4, CIAO2B, MTERF4, TBCC, LUC7L, TOMM22, PIGC, HPCAL4, THAP9, ROGDI, SLC35B1, SLC17A6, RBM8A, GRM5, F11, SLC2A3P1, ZNF32, SPTBN4, GFOD2, MEG3, ZBTB39, DHPS, PSMD7,
TM2D1, LEPROTL1, MRPL46, SECISBP2, MED6, CAMSAP1, LOC399491, TAGLN3, DSCAM, CHGB, MRPL44, WDR45B, CCDC40, GTPBP2, ADCYAP1, RPF1, PPFIA2, KIF5C, DCAKD, ARSF, MRPL40, FAIM2, PRPF4, NME1, DDX42,
FBXO38, SUPT7L, DIABLO, SDAD1, SNAP91, TMX2, KLHDC8A, GNGT1, ZNF155, ATMIN, TLE6, LMAN1L, NSG2, LAMTOR3, ZNF573, APBB3, IK, OPA3, ZBTB5, NIF3L1, SUMO1, SLC39A9, SLC18A1, NLGN4Y, TFIP11,
CIAO1, SAP30BP, NAA15, MTHFD2L, CHMP2A, ZNF26, PCBP4, POLR1B, PROX1, ZRSR2, LCMT2, BCAS2, MRPL34, DNM1L, ADAMTS20, LARP6, BLZF1, DDX5, DTNA, DDX1, ZNF45, UTP14C, TAF5L, EID1, PREPL,
RAMP2, APBA1, CEACAM4, NAAA, GPHN, DNTTIP2, SNAP25, PCBP1, ATP1A3, FGF14, EPB42, PCDHB12, BCLAF1, ZNF302, IP6K2, YIPF3, CYP2R1, TRIM23, DELE1, ABCG4, MAFG, ANKRD12, KIAA0232, SETD6, ZC3H14,
CCDC57, PCDHB11, FASTKD5, SURF2, PTPRN, PTPRD, COX6A1, SCN3A, LIG3, VIP, EPM2AIP1, ADH1A, SNRNP35, SCG2, ZNF536, HOXD4, BTBD3, LYRM2, GPR85, RPRD1A, SCG5, TERF2, RANBP2, TIMM13, CHFR,
PRPF18, FAN1, GOSR2, GNG3, CNTN5, PDCD11, SEZ6L, SIAH1, ZNF334, RUNDC3A, DCX, CELF3, VPS53, H3C6, ROCK2, EDA2R, HSPA13, PCDHGA3, CDK5RAP1, MARK3, HAND2, CDK9, SLC22A8, CNOT8, NGDN,
LGI1, CHRNA10, ARR3, MASP2, GDAP1L1, ZNF549, COX10, DCHS2, SON, SNAPC3, RAI2, MYBPC3, SCN7A, LPO, FKTN, ERC2, TNKS, BACH1, CTNNA2, SNRPN, KCNJ14, ZNF473, B3GALNT1, CALY, FOXA2,
ZNF226, EXTL2, SPRED2, PLCH2, PRR4, HEMK2, PAPOLB, IKZF4, KCTD20, ZNF12, DDX51, DDX49, SYNPO2, DGUOK, SERINC1, KCNK10, TSN, SCAND1, BEX4, ADM2, TMCO1, LSM1, SMARCE1, HNRNPA0, PCDHA9,
FAM13A, MTX2, SUPV3L1, MAGI2, KMT5B, CLEC1B, RNF103, RBM48, TFCP2, MGAT4C, IAPP, PLAC4, SMAD1, TMEM115, PPT2, CBLL1, SLC41A3, PSD, ASNSD1, CRNKL1, NFASC, NPRL2, PARG, MOAP1, DCTN4,
FLRT1, ANKRD11, NIP7, IDS, VGF, ZNF248, ABCC8, H4C1, DCTN6, CELA3A, ZNF747, POP1, NCAN, ADNP, ST18, ZNF133, INA, SETX, ZCCHC4, MINPP1, MAPK10, HTR4, NDUFA13, ENPP2, GRIK5,
APBB1, UBXN8, PTCD2, WDR7

Low expression (341):
ZDHHC18, ATAD3A, TTF2, STX17, CCNB1, MELK, PTTG1, CENPN, DBI, BARD1, PBK, ETV6, CDK2, RRM2, ZNF267, MAP3K14, HECTD3, ECT2, DLGAP5, PRORP, IRF3, ANXA11, PARP4, AURKA, PLEKHM1,
MCM2, GNB1L, ITPR3, MACROD1, FAH, CENPU, CDC6, CHMP2B, UBE2C, CEP55, SPC25, TPCN1, RAD9A, CENPM, PNPLA2, TALDO1, CDKN3, HSD17B7, TUBA1C, RRM1, RCAN3, OGFRL1, PLSCR1, CD55, KIF11,
ACTR3, RPA1, NDC80, RNF141, ANKRD13C-DT, DERA, SHCBP1, NOTCH2NLA, TDRD7, NXN, NPC2, MT1M, RASSF7, ZWINT, MRPL11, CDCA8, MT2A, PIEZO1, PABPC4, TOP2A, PGLS, CD58, CENPA, DEPDC1, P4HA1,
SP110, UBTD1, NCAPG2, RECQL, DAP, NUSAP1, PTTG3P, DIAPH2, SASH1, ACTN4, MKI67, EHD4, CHAF1B, RPL12, FAM86C1P, CENPF, CDK14, CDC20, ISG15, TACC3, HIVEP1, PLK1, KIF20B, PLOD2, CDC25C,
TSPAN2, USP22, FANCI, MTHFD1, SCP2, IMPA2, CAPN1, KIFC1, MT1E, TRADD, LTA4H, PLEKHG6, GINS2, RARG, CDH8, AKR7A2, MCUB, PCLAF, ELOVL1, FOXM1, STIL, BRMS1, VRK1, SGK1, ATP5IF1,
STX7, MGLL, RHBDF2, GMPS, TAP1, DNAJC16, EFHD2, CHEK1, CCNE2, BMAL2, HOXB6, TXN, WEE1, WDHD1, PPFIBP1, TTK, PPP1R3D, POLD4, YES1, FLII, PPP2R5A, UXT, EMP3, RAP2B, FXR1,
BIRC5, ENO1, H2AX, GIT1, SMC2, NPAS2, CDR2, IQGAP1, MCM6, DUSP22, CDC45, PGGHG, NQO2, BTN3A3, PLOD1, IFITM2, CKLF, BUB1B, KLF4, KNTC1, TFAP2A, CCNB2, MTCP1, ENDOG, TPX2,
TKFC, CD82, KIF2C, VAMP8, GAREM1, AURKB, FOSL2, ASF1B, MTHFSD, CASP6, IL10RB, KIAA0087, E2F3, TRIM29, APOOL, HMGCL, KIF18A, IRX5, LAMA2, SULT1E1, UNG, AGPAT2, PRR13, MOB1A, ORC6,
CIT, CEP97, MRM1, KIF23, XYLB, PKM, MINK1, PSMG2, PFKFB3, ACP6, MT1H, BRCA1, VRK2, PRC1, RACGAP1, FAM3A, SHMT1, NUP93, ELAVL1, EPB41L2, KIF20A, CEMIP2, PHACTR2, ELF1, EIF3F,
B4GALT1, RSU1, CALML4, SAT1, HMMR, TFDP2, IRF2, NCAPG, NIT2, DIAPH1, PFKL, SYNGR2, PEMT, MT1X, MAN2B2, ATP1A1, TXNRD2, FAM111A, IFI30, F11R, IGFLR1, GSPT1, SLC7A8, MTCH2, GSDMD,
GABARAPL1, CDC42, IDUA, ODF2, SNAP23, S100A10, CTH, ALDH9A1, TUBA1B, NPY5R, VRK3, CEP104, NOTCH2, HLA-C, GINS1, HAMP, CAV1, RPL22, DHRS7B, CKS1B, CENPE, ASPM, SCAMP2, ANKRD49, MYCBP,
KIF13B, ICMT, SNRPA, DNAI7, HSDL2, ADAM8, ARL15, FOXO1, MRE11, SLC67A1, ADI1, NT5E, ATOX1, MTF1, SRD5A1, REXO2, RAD51AP1, TSPAN14, ERO1B, ANKRD27, OXTR, WIPI1, PBXIP1, LIMD1, NLRX1,
PSMB2, SERP1, RAPGEFL1, NANS, CEP43, CLCF1, RAD54L, CENPS, RPS20, CKAP2, TRNAU1AP, SH2D3A, SLC10A3, RALY, CHST4, TRIM5, OR7E37P, NADK, ZNF76, PSRC1, KIF14, MEAK7, ERCC2, GMDS, USP48,
TRPV4, MCM10, BAG3, LDLRAP1, YBX3, RAB20, LINC00869, POLA2, SREBF1, NABP1, TMEM165, DTL, MYC, P2RX7, NEK7, KIAA0040
